NAF1
Homo sapiens, miEAA, miRTarBase mature

microRNAs (2):
- hsa-let-7b-5p
- hsa-miR-615-3p
